PD0325901
Homo sapiens, KEA3, KinomeScan library

Content: kinases bound by a drug in KINOMEscan assays

Kinases bound (11):
PTK6, PIK3C2G, MK13, DDR1, MP2K2, HIPK3, MYO3A, AURKC, MP2K1, PIK3CA, PIK3CD
